GDP-L-fucose metabolic process
Gallus gallus, Gene Ontology annotations

The chemical reactions and pathways involving GDP-L-fucose, a substance composed of L-fucose in glycosidic linkage with guanosine diphosphate.

Identifier: GO:0046368
Synonyms: GDP-L-fucose metabolism
Parent terms: is a nucleotide-sugar metabolic process
Child terms with annotated genes: GDP-L-fucose biosynthetic process (5)
Aspect: biological process
Evidence codes: IEA electronic annotation

Genes annotated directly (1):
- FUT8 (fucosyltransferase 8): involved in, IEA

Further genes annotated to more specific terms (5):
FPGT, FUK, GFUS, GMDS, SLC35C1
